GO term: cohesin unloader activity
Species: Candidozyma auris
Database: Gene Ontology annotations
Description: Facilitating a conformational change to unload a cohesin complex from sister chromatids.
Identifier: GO:0140670
Synonyms: cohesin unloading activity
Parent terms: is a catalytic activity, acting on DNA
Aspect: molecular function
Evidence codes: IEA electronic annotation

Genes annotated directly (1):
- B9J08_001130: enables, IEA
